# protein modification by small protein conjugation

Organism: Bos taurus
Source: Gene Ontology annotations
Aspect: biological process
Further genes annotated only to more specific terms: 452
Evidence codes: IBA biological aspect of ancestor; IEA electronic annotation

A protein modification process in which one or more groups of a small protein, such as ubiquitin or a ubiquitin-like protein, are covalently attached to a target protein.

Genes annotated directly (4):
- ATG7 (autophagy related 7): involved in, IBA
- UBA2 (ubiquitin like modifier activating enzyme 2): involved in, IEA
- UBA3 (ubiquitin like modifier activating enzyme 3): involved in, IEA
- UBA7 (ubiquitin like modifier activating enzyme 7): involved in, IEA

Identifier: GO:0032446
Parent terms: is a protein modification by small protein conjugation or removal
Child terms with annotated genes: protein ubiquitination (411); protein sumoylation (27); ISG15-protein conjugation (5); protein urmylation (5); protein neddylation (7); protein ufmylation (9)
